Cancer stem cell, Liver, Hepatoblastoma
Homo sapiens, CellMarker 2.0

Papers: Aberrant expression of cancer stem cell markers (CD44, CD90, and CD133) contributes to disease progression and reduced survival in hepatoblastoma patients: 4-year survival data. Translational research : the journal of laboratory and clinical medicine 2014 (PMID 25168019) | DNMT1-mediated methylation of BEX1 regulates stemness and tumorigenicity in liver cancer. Journal of hepatology 2021 (PMID 34217777)
Tissue: Liver
Condition: Hepatoblastoma

Marker genes (4):
- CD44 (CD44 molecule (IN blood group)): experiment (PMID 25168019)
- BEX1 (brain expressed X-linked 1): experiment (PMID 34217777)
- PROM1 (prominin 1): reported as CD133; experiment (PMID 25168019)
- THY1 (Thy-1 cell surface antigen): reported as CD90; experiment (PMID 25168019)
